Organism: Macaca mulatta
Source: Gene Ontology annotations
Aspect: biological process
Further genes annotated only to more specific terms: 415
Evidence codes: IBA biological aspect of ancestor; IEA electronic annotation; ISS sequence or structural similarity

Genes annotated directly (3):
- CXCR4 (C-X-C motif chemokine receptor 4): involved in, IEA; ISS
- DPYSL3 (dihydropyrimidinase like 3): involved in, ISS
- MME (membrane metalloendopeptidase): involved in, IEA; ISS

Genes annotated directly: involved in, IEA (28):
- AIM2 (absent in melanoma 2)
- CCR1 (C-C motif chemokine receptor 1)
- CCR2 (C-C motif chemokine receptor 2)
- CCR3 (C-C motif chemokine receptor 3)
- CCR4 (C-C motif chemokine receptor 4)
- CCR5 (C-C motif chemokine receptor 5)
- CCR7 (C-C motif chemokine receptor 7)
- CCR8 (C-C motif chemokine receptor 8)
- CDK9 (cyclin dependent kinase 9)
- CSF1R (colony stimulating factor 1 receptor)
- CSF3 (colony stimulating factor 3)
- CX3CR1 (C-X3-C motif chemokine receptor 1)
- FOXH1 (forkhead box H1)
- HAX1 (HCLS1 associated protein X-1)
- HCLS1 (hematopoietic cell-specific Lyn substrate 1)
- IL10RA (interleukin 10 receptor subunit alpha)
- IRAK1 (interleukin 1 receptor associated kinase 1)
- LDLRAP1 (low density lipoprotein receptor adaptor protein 1)
- LEF1 (lymphoid enhancer binding factor 1)
- NFAT5 (nuclear factor of activated T cells 5)
- NFKBIA (NFKB inhibitor alpha)
- NXPE3 (neurexophilin and PC-esterase domain family member 3)
- PID1 (phosphotyrosine interaction domain containing 1)
- POU4F1 (POU class 4 homeobox 1)
- POU4F2 (POU class 4 homeobox 2)
- RHOA (ras homolog family member A)
- TRAF3IP2 (TRAF3 interacting protein 2)
- TRAF6 (TNF receptor associated factor 6)

Genes annotated directly: involved in, IBA (4):
IFIT3, IFIT5, IFIT2, IFIT1

GO term: cellular response to cytokine stimulus
Any process that results in a change in state or activity of a cell (in terms of movement, secretion, enzyme production, gene expression, etc.) as a result of a cytokine stimulus.
Identifier: GO:0071345
Parent terms: is a response to cytokine
Child terms with annotated genes: cytokine-mediated signaling pathway (345); cellular response to interferon-alpha (8); cellular response to interferon-beta (17); cellular response to interleukin-13 (9); cellular response to macrophage colony-stimulating factor stimulus (6); cellular response to interleukin-3 (5); cellular response to erythropoietin (7); cellular response to stem cell factor stimulus (2); cellular response to type II interferon (29); cellular response to interleukin-1 (45); cellular response to interleukin-11 (1); cellular response to interleukin-12 (9); cellular response to interleukin-15 (11); cellular response to interleukin-18 (6); cellular response to interleukin-2 (9); cellular response to interleukin-4 (13); cellular response to interleukin-6 (19); cellular response to interleukin-9 (9); cellular response to tumor necrosis factor (90); cellular response to type I interferon (35); cellular response to type III interferon (3); cellular response to granulocyte macrophage colony-stimulating factor stimulus (8); cellular response to interleukin-17 (20); cellular response to interleukin-8 (7); cellular response to interleukin-7 (8); cellular response to leukemia inhibitory factor (2); cellular response to chemokine (85)
